Organism: Homo sapiens
Source: Enrichr library Tabula Sapiens
Set type: marker genes of a cell type
Resource: https://tabula-sapiens-portal.ds.czbiohub.org/

Genes (100):
ANXA1 B2M BTG1 CALM1 EEF1A1 EEF1B2 EIF1 FAU FTH1 FTL H3-3B HLA-A HLA-B HSP90AA1 IL7R JUND MT-ATP6 MT-CO1 MT-CO2 MT-CO3 MT-CYB MT-ND1 MT-ND2 MT-ND3 MT-ND4
NACA PTMA RACK1 RPL10A RPL11 RPL12 RPL13A RPL14 RPL15 RPL18 RPL18A RPL19 RPL21 RPL23A RPL26 RPL27 RPL27A RPL28 RPL29 RPL3 RPL30 RPL31 RPL32 RPL34 RPL35
RPL35A RPL36 RPL37 RPL37A RPL38 RPL39 RPL41 RPL5 RPL6 RPL7A RPL8 RPL9 RPLP0 RPLP1 RPLP2 RPS11 RPS13 RPS14 RPS15 RPS15A RPS16 RPS18 RPS19 RPS2 RPS20
RPS21 RPS23 RPS24 RPS25 RPS27 RPS27A RPS28 RPS29 RPS3 RPS3A RPS4X RPS5 RPS6 RPS7 RPS8 RPS9 RPSA SRGN TMSB10 TMSB4X TPT1 TSC22D3 UBA52 VIM ZFP36L2

Gene set: Large Intestine-cd4-positive, Alpha-Beta T Cell
